Gene set: GOBP_PROTEIN_LOCALIZATION_TO_GOLGI_APPARATUS
Species: Mus musculus
Database: MSigDB 2026.2.Mm, GO biological process
Description: protein localization to Golgi apparatus
Exact source: GO:0034067

Members (27):
Arf1, Arfrp1, Arl1, Arl5a, Arl5b, Arl5c, Atg9a, Bicd2, Cog7, Csnk1d, Gak, Gbf1, Gbp5, Gcc2, Golph3, Ift20, Obsl1, Optn, Pacs1, Paqr3, Rab33b, Rab6a, Rab6b, Ripor1, Sorl1,
Sys1, Tmed10
